U4 snRNA 3'-end processing (GO:0034475)
Mus musculus, miEAA, GO Annotations indirect mature

microRNAs (24):
mmu-miR-10a-5p, mmu-miR-10b-5p, mmu-miR-1195, mmu-miR-139-5p, mmu-miR-204-5p, mmu-miR-211-5p, mmu-miR-290a-5p, mmu-miR-292a-5p, mmu-miR-298-5p, mmu-miR-3082-5p, mmu-miR-3089-5p, mmu-miR-3097-3p, mmu-miR-339-5p, mmu-miR-343, mmu-miR-3473d, mmu-miR-509-5p, mmu-miR-5135, mmu-miR-665-3p, mmu-miR-674-5p, mmu-miR-706, mmu-miR-709, mmu-miR-717, mmu-miR-759, mmu-miR-804
